Organism: Mus musculus
Source: CellMarker 2.0
Tissue: Liver
Condition: Liver metastasis

Marker genes (2):
- Cd19 (CD19 antigen): experiment (PMID 33398162)
- Cd79a (CD79A antigen (immunoglobulin-associated alpha)): experiment (PMID 33398162)

Cell type: B cell, Liver, Liver metastasis
Cell Ontology: CL:0000236
Papers: Liver metastasis restrains immunotherapy efficacy via macrophage-mediated T cell elimination. Nature medicine 2021 (PMID 33398162)
